# Atherosclerotic Parkinsonism

Organism: Homo sapiens
Source: Enrichr library DisGeNET
Set type: genes associated with a disease
Resource: https://www.disgenet.org

Genes (10):
ABCB1, ATP13A2, CNR2, GDNF, NOS2, PON1, PRKN, RGS2, SHH, TFAM
